Tumor-initiating cell, Left lobe, Hepatocellular Cancer
Homo sapiens, CellMarker 2.0

Papers: Multi-omics Analysis of Primary Cell Culture Models Reveals Genetic and Epigenetic Basis of Intratumoral Phenotypic Diversity. Genomics, proteomics & bioinformatics 2020 (PMID 32205176)
Tissue: Left lobe
Condition: Hepatocellular Cancer

Marker genes (2):
- CACNA2D1 (calcium voltage-gated channel auxiliary subunit alpha2delta 1): experiment (PMID 32205176)
- PBX3 (PBX homeobox 3): experiment (PMID 32205176)
